# positive regulation of potassium ion import across plasma membrane

Organism: Macaca mulatta
Source: Gene Ontology annotations
Aspect: biological process
Evidence codes: IBA biological aspect of ancestor; IEA electronic annotation

Any process that activates or increases the frequency, rate or extent of potassium ion import across the plasma membrane.

Genes annotated directly (3):
- ATP1B1 (ATPase Na+/K+ transporting subunit beta 1): involved in, IEA
- ATP1B3 (ATPase Na+/K+ transporting subunit beta 3): involved in, IEA
- ATP1B2 (ATPase Na+/K+ transporting subunit beta 2): involved in, IEA

Genes annotated directly: involved in, IBA (4):
- WNK1 (WNK lysine deficient protein kinase 1)
- WNK4 (WNK lysine deficient protein kinase 4)
- WNK3 (WNK lysine deficient protein kinase 3)
- WNK2 (WNK lysine deficient protein kinase 2)

Identifier: GO:1903288
Synonyms: positive regulation of potassium import; positive regulation of potassium ion uptake; up regulation of potassium import; up regulation of potassium ion import; up regulation of potassium ion uptake; up-regulation of potassium import
Parent terms: is a positive regulation of potassium ion transmembrane transport; is a regulation of potassium ion import
Regulates: positively regulates potassium ion import across plasma membrane
